Organism: Rattus norvegicus
Source: Gene Ontology annotations
Aspect: biological process
Evidence codes: ISO sequence orthology

Genes annotated directly (1):
- Fgf10 (fibroblast growth factor 10): acts upstream of or within, ISO

GO term: lung proximal/distal axis specification
The establishment, maintenance and elaboration of the proximal/distal axis of the lung. The proximal/distal axis of the lung is defined by a line that runs from the trachea to the alveoli.
Identifier: GO:0061115
Parent terms: is a proximal/distal axis specification; is a lung pattern specification process
